Organism: Canis lupus familiaris
Source: Gene Ontology annotations
Aspect: biological process
Evidence codes: IBA biological aspect of ancestor; IEA electronic annotation

Genes annotated directly (2):
- LPCAT3 (lysophosphatidylcholine acyltransferase 3): involved in, IBA; IEA
- PEMT (phosphatidylethanolamine N-methyltransferase): involved in, IEA; IBA

Genes annotated directly: involved in, IEA (8):
APOA1, APOA2, CEPT1, CHKA, CHKB, CHPT1, PCYT1A, PCYT1B

GO term: phosphatidylcholine biosynthetic process
The chemical reactions and pathways resulting in the formation of phosphatidylcholines, any of a class of glycerophospholipids in which the phosphatidyl group is esterified to the hydroxyl group of choline.
Identifier: GO:0006656
Synonyms: phosphatidylcholine anabolism; phosphatidylcholine biosynthesis; phosphatidylcholine formation; phosphatidylcholine synthesis
Parent terms: is a phosphatidylcholine metabolic process; is a glycerophospholipid biosynthetic process
Child terms with annotated genes: CDP-choline pathway (4)
